Organism: Homo sapiens
Source: Harmonizome dataset GO Biological Process Annotations 2023
Set type: biological process
Association: gene-biological process associations from curated gene annotations
Measurement: association by literature curation

Genes (45):
AKAP13 ATG9A ATG9B BGLAP BMP6 CYP26B1 DYM EPYC FGF8 FGFR2 FGFR3 GH1 GJA1 GNAS IFITM5 LRP5 LRRC17 LTF MBTPS2 MMP13 MYOC NOTUM OGN OPTC OSR2
P3H1 PLS3 PPIB PTGER4 PTPRC RANBP3L RPL13 SBDS SFRP4 SH3PXD2B SKI SLC10A7 STC1 SULF1 SULF2 TFAP2A TGM2 TP53 VKORC1 WNT1

Gene list: bone development
The process whose specific outcome is the progression of bone over time, from its formation to the mature structure. Bone is the hard skeletal connective tissue consisting of both mineral and cellular components. (Gene Ontology, GO_0060348)
Link: http://amigo.geneontology.org/amigo/term/GO_0060348
